# negative regulation of thymocyte apoptotic process

Organism: Gallus gallus
Source: Gene Ontology annotations
Aspect: biological process
Evidence codes: IEA electronic annotation

Any process that stops, prevents, or reduces the frequency, rate or extent of thymocyte death by apoptotic process.

Genes annotated directly (1):
- BMP4 (bone morphogenetic protein 4): involved in, IEA

Identifier: GO:0070244
Synonyms: down regulation of thymocyte apoptosis; down-regulation of thymocyte apoptosis; downregulation of thymocyte apoptosis
Parent terms: is a negative regulation of T cell apoptotic process; is a regulation of thymocyte apoptotic process
Regulates: negatively regulates thymocyte apoptotic process
